Organism: Rattus norvegicus
Source: Gene Ontology annotations
Aspect: cellular component
Evidence codes: IBA biological aspect of ancestor; IEA electronic annotation; ISO sequence orthology; ISS sequence or structural similarity

Genes annotated directly (7):
- Lamtor1 (late endosomal/lysosomal adaptor, MAPK and MTOR activator 1): part of, IEA; ISS; IBA; ISO
- Lamtor1l1 (late endosomal/lysosomal adaptor, MAPK and MTOR activator 1 like 1): part of, IEA; ISS; IBA; ISO
- Lamtor2 (late endosomal/lysosomal adaptor, MAPK and MTOR activator 2): part of, IBA; ISO
- Lamtor3 (late endosomal/lysosomal adaptor, MAPK and MTOR activator 3): part of, ISS; IBA; IEA; ISO
- Lamtor4 (late endosomal/lysosomal adaptor, MAPK and MTOR activator 4): part of, IEA; IBA; ISO
- Lamtor5 (late endosomal/lysosomal adaptor, MAPK and MTOR activator 5): part of, IEA; IBA; ISO
- Slc38a9 (solute carrier family 38, member 9): colocalizes with, ISS | part of, ISO

GO term: Ragulator complex
A vacuolar membrane-anchored guanine nucleotide exchange factor (GEF) complex for the Rag GTPases (Gtr1-Gtr2 GTPase complex GO:1990131) in TORC1 signaling pathway. In human, Ragulator is comprised of the membrane anchor subunit LAMTOR1 (Meh1p in S. cerevisiae, Lam1 in S. pombe), a GEF subunit LAMTOR2 ( Slm4 in S. cerevisiae , Lam2 in S. pombe ) , LAMTOR3 (no S. cerevisiae ortholog identified, Lam3 in S. pombe) , LAMTOR4 (no S. cerevisiae ortholog identified, Lam4 in S. pombe), and LAMTOR5 (no S. cerevisiae or S. pombe ortholog identified).
Identifier: GO:0071986
Synonyms: MAPKSP1/ROBLD3/C11orf59 complex; Rag GEF
Parent terms: is a guanyl-nucleotide exchange factor complex; is a membrane protein complex; part of vacuolar membrane
